GO term: lncRNA binding
Species: Macaca mulatta
Database: Gene Ontology annotations
Description: Binding to a long noncoding RNA (lncRNA).
Identifier: GO:0106222
Synonyms: long noncoding RNA binding
Parent terms: is a RNA binding
Aspect: molecular function
Evidence codes: IEA electronic annotation

Genes annotated directly: enables, IEA (21):
- BRD3 (bromodomain containing 3)
- CSDE1 (cold shock domain containing E1)
- DDX17 (DEAD-box helicase 17)
- DHX36 (DEAH-box helicase 36)
- DNMT1 (DNA methyltransferase 1)
- DNMT3A (DNA methyltransferase 3 alpha)
- EEF2 (eukaryotic translation elongation factor 2)
- ELAVL1 (ELAV like RNA binding protein 1)
- EZH2 (enhancer of zeste 2 polycomb repressive complex 2 subunit)
- HNRNPU (heterogeneous nuclear ribonucleoprotein U)
- KDM1A (lysine demethylase 1A)
- KLF4 (KLF transcription factor 4)
- PCBP2 (poly(rC) binding protein 2)
- PPARGC1A (PPARG coactivator 1 alpha)
- PPME1 (protein phosphatase methylesterase 1)
- RBM33 (RNA binding motif protein 33)
- SIRT6 (sirtuin 6)
- SMARCA4 (SWI/SNF related, matrix associated, actin dependent regulator of chromatin, subfamily a, member 4)
- STAT3 (signal transducer and activator of transcription 3)
- SUZ12 (SUZ12 polycomb repressive complex 2 subunit)
- YY1 (YY1 transcription factor)
